Organism: Homo sapiens
Source: ChEA3, Enrichr query co-occurrence library
Content: the 300 genes that most often appear with the factor in gene lists submitted for enrichment analysis

Co-occurring genes (298):
EHF, CXCL10, FMO4, EGR1, PTP4A3, TINAGL1, FOS, ELF3, SOX9, GABRP, KRT19, BHLHE40, KRT7, AURKB, GATA3, KLF4, NCOA3, DLEC1, FOXA1, BCAS1, ALDH1A3, CPA4, GPRC5A, NFIB, MLF2,
EGR2, KRT18, LAMB3, ATF3, CD36, PXDN, DDR2, IGFBP5, KRT15, LAMC2, PCDHB16, PPARG, GJB2, TMPRSS2, VTCN1, MME, TSPAN8, CRYAB, KRT23, SLPI, APOD, MEIS2, THBS1, EPAS1, RUNX1,
EDN1, SGK3, ATP1B1, MUC15, KRT8, CSTB, KLF5, GDF15, TGFB2, POLR2D, MUC1, TXNIP, CXXC1, NPRL3, S100A11P1, AQP3, LOXL2, LGALS12, PIGR, LCN2, CCN1, EGFR, FN1, MRTFA, HOOK2,
ANXA9, SLC6A14, PROM1, EFEMP1, CXCL12, TFAP2A, GHR, SLC34A2, KRT80, PBX1, SLC40A1, RGS2, PTGS2, HOOK1, KIT, ANXA3, FOSB, S100A9, MELTF, FGFBP1, ALDH1A1, MYB, DUSP6, GRHL2, MYC,
VSIG2, CEBPA, ADM, LRIG1, LEF1, ID4, NFIA, NR4A2, SOX2, FOXQ1, JUN, SELENOP, OSER1, S100P, ESRRG, NPNT, HSD17B2, MAFB, TFAP2C, ESR1, CELSR1, CCND1, ZBTB16, DPYSL2, LGR6,
WT1, TGFBR3, BCL11A, FXYD3, CLDN8, MECOM, CHEK2, CADPS2, TMEM45B, FADS1, NTRK2, PITX1, CYP1B1, FABP5P1, ANO1, COL1A1, CLDN1, TNS1, SLC7A11, HMGCS2, GRHL3, NDRG1, TGM2, TIMP3, KRT13,
EGR3, DUSP12, SPDEF, NECTIN4, RND3, MGLL, SERPINB8, SFRP1, ALDH3B2, PMEPA1, CNTN1, CLCA2, FGFR2, GPNMB, CYP4B1, FGFR1, DDIT4, NDRG2, ADH7, CA2, CPAMD8, TRIM29, PLPPR3, CCN2, LYPD6B,
SYNM, MPZL2, IGFBP2, ATP2C2, TFAP2B, HOXA5, ACTG2, AKAP12, LIMCH1, MEIS1, EBF1, GRHL1, GATA2, LPL, CEBPD, HECA, MMP9, EMP1, FOLR1, POSTN, MEST, CDH15, KRT17, MB, TFCP2L1,
FHL2, LAD1, HPGD, NUPR1, IGFBP3, ID1, PRSS8, SULF1, TMPRSS4, PRR15L, KRT14, BBOX1, SEMA3C, IRX3, AGR2, FOXC1, CGN, SOX5, TACSTD2, SGK1, CPM, DSC3, CD44, MAF, ETS1,
PHLDA1, EPN3, ANGPTL4, ANXA1, BMP2, PLCB4, SEMA6A, NIBAN1, CLIC3, HOPX, PRDM1, SOCS2, KLF6, RNASE4, PLPP3, REXO2, ACSL1, TPM1, ETV1, FANCA, STAT1, SELENBP1, TBX3, ITGB6, SCNN1B,
EFNB2, AKR1B1, BCL6, KRT5, EYA2, KLK6, MATN2, NCALD, HEY1, THRB, BAMBI, TSPAN1, IL33, SERPINB5, CP, AGTR1, RAB25, BMPR1B, EPCAM, IGF1, SOSTDC1, VCAN, IRF6, CD55, GSN,
BTG2, HHAT, RAMP1, TM4SF1, RORA, SMAD3, ETS2, MAMDC2, EFNA2, KIF26B, PSMA7, SCNN1A, PPL, NFATC2, S100A8, ALDH3A1, LIFR, ERBB4, DPT, MPPED2, CRABP2, PDK4, PSCA

Transcription factor: ELF5 (E74 like ETS transcription factor 5)
